# caspase complex

Organism: Mus musculus
Source: Gene Ontology annotations
Aspect: cellular component
Evidence codes: IEA electronic annotation; ISO sequence orthology

A protein complex that contains one or more cysteine-type endopeptidases (also called caspases), which give the complex a peptidase activity with specificity for the hydrolysis of aspartyl bonds. These complexes may be involved e.g. in apoptotic or inflammation processes.

Genes annotated directly: part of, ISO (5):
Casp3, Casp2, Casp1, Casp6, Casp7

Genes annotated directly: part of, IEA; ISO (4):
Fadd, Casp8, Cflar, Casp9

Further genes annotated to more specific terms (9):
Capn1, Capn2, Capns1, Capns2, Gpaa1, Pigk, Pigs, Pigt, Pigu

Identifier: GO:0008303
Synonyms: cysteine-type endopeptidase complex
Parent terms: is a endopeptidase complex
Child terms with annotated genes: GPI-anchor transamidase complex (5); calpain complex (4)
